Organism: Caenorhabditis elegans
Source: Gene Ontology annotations
Aspect: biological process
Evidence codes: IMP mutant phenotype

Genes annotated directly (2):
- aph-1 (Gamma-secretase subunit aph-1): involved in, IMP PMID:11792846
- aph-2 (Nicastrin): involved in, IMP PMID:10804188

Further genes annotated to more specific terms (5):
pha-4, lin-44, cwn-2, mig-5, cnt-2

GO term: cell fate commitment involved in pattern specification
The commitment of cells to specific cell fates and their capacity to differentiate into particular kinds of cells within a field of cells that will exhibit a certain pattern of differentiation. Positional information is established through protein signals that emanate from a localized source within a developmental field resulting in specification of a cell type. Those signals are then interpreted in a cell-autonomous manner resulting in the determination of the cell type.
Identifier: GO:0060581
Parent terms: is a cell fate commitment; part of pattern specification process
Child terms with annotated genes: cell fate specification involved in pattern specification (4); cell fate determination involved in pattern specification (1)
